Organism: Mus musculus
Source: Enrichr library Allen Brain Atlas
Set type: genes expressed above or below the brain average in a brain structure
Resource: http://www.brain-map.org/

Up-regulated or higher (301):
Abca9, Abcc2, Abhd12b, Acsl3, Adamts15, Adamts19, Adarb1, Adarb2, Adcy10, Adcy8, Adgra1, Adgrf5, Afap1, Agfg1, AIM1, Akap10, Amotl1, Ankrd34c, Apbb2, Arid5a, Arl5c, Arsa, Atg4a, Atp11c, Atpaf1,
Avpi1, B4galt5, BOD1L1, Bok, C14ORF93, C17ORF85, C2ORF88, C6ORF201, C9ORF142, Cacna1c, Cacnb2, Cacng5, Camk1d, Capn10, Cbx4, Cbx8, Ccdc134, Ccdc136, Ccm2, Cd8b1, Cdkn1b, Cdyl, Cetn1, Chrna4, Chrnb2,
Chst8, Ckap4, Clasp2, Clmn, Clpx, Cnksr3, Cntfr, Cntn4, Coch, Creg1, Crim1, Cthrc1, Ctnnbip1, Ctrc, Ddah1, Depdc5, Cit, Dlst, Dnaaf19, Drd3, Ehbp1, Eif2b3, Elmo1, Eml1, Eml3,
Enah, Entrep1, Epn3, Ero1b, Extl3, F2r, Fads6, Fam110b, Fam163a, Fam20c, Far2, Fem1c, Fen1, Fez2, Fgd3, Fhdc1, Fign, Fras1, Frmd4a, Frmpd1, Fryl, Fundc2, Fzd6, Gabra4, Gabrd,
Gadd45b, Galnt17, Gbe1, Rgs16, Gdf11, Gdpd5, Ggt7, Gjc1, Glrx, Glrx2, Gpr12, Gpx1, Grin2c, Grk1, Grk5, Grm1, Gss, Gtf2ird1, Gzma, Hdac5, Heg1, Hexim1, Hmmr, Hrh3, Iah1,
Ift57, Il18r1, Il1rap, Il27ra, Inpp4b, Inpp5a, Irag1, Irs2, Itgb3, Iyd, Kcnc2, Kcnip4, Kcnq3, Kdm3b, Khdc4, KIAA1804, Kitl, L1cam, Lancl3, Laptm4a, Nrl, Lef1, LHFP, Lrrtm1, Lrtm2,
Mical2, Mrps9, Myo1b, Myo5a, Nceh1, Nefh, Nek1, Nfe2l3, Nr2f1, Nr2f6, Nrip3, Nt5dc3, Ntng1, Nup37, Ogfrl1, Opn3, Or1j1, Or6a2, Osbpl5, Pakap, Palld, Pals2, Paqr8, Pcdh9, Pcdha1,
Pde7b, Pdhx, Pdp1, Phactr2, Phactr4, Pheta2, Phlpp1, Plcb4, Plekha7, Plekhg1, Ppard, Ppfibp1, Ppm1l, Ppp2r5d, Ppp4r4, Prdx5, Prickle1, Prkcd, Prkch, Prss37, Ptar1, Ptf1a, Ptpn3, Ptpn4, Ptpn7,
Rab37, Rab4a, Ramp3, Raph1, Rasgrp4, Rasl11a, Rassf3, Rell1, Rgs8, Rhou, Riok1, Rmi1, Rnase9, Rora, Rorb, Rreb1, Rrp9, Rttn, Samd5, Sash1, Sat1, Scube2, Secisbp2l, Sema6a, Septin10,
Sergef, Serpina7, Setd7, Sh3d19, Shank3, Shc3, She, Shisa6, Shisal1, Shox2, Sik3, Slc25a37, Slc25a41, SLC35E2B, Slc6a13, SLCO1B3, Slco2a1, Slitrk6, Snapc5, Socs6, Sptlc2, Srgap1, Srxn1, St3gal4, Stard9,
Surf6, Synj2, Syt9, Tafa4, Tbc1d14, Tcf7l2, Tfcp2l1, Themis, Thsd7a, Tiam1, Tlcd4, Tln2, Tm7sf3, Tmem131, Tmem139, Tmem163, Tmem184c, Tmem220, Tmprss3, Tnnt1, TP63, Tpd52l1, Trpc3, Trpm2, Tspan11,
Tspan14, Tspan33, Tspan9, Txn1, Ugt2a1, Unc45a, Unc5c, Usp44, Vangl1, Vash2, Vav3, Vegfa, Vipr2, Vwc2, Wdr5, Wfdc9, Wnk2, Wnt3, Wrn, Xylt2, Ybey, Zdhhc22, Zfhx3, Zfp804a, Zmat4,
Zscan21

Down-regulated or lower (300):
Aadacl4, Aarsd1, Acp6, Adamts12, Adcy7, Afdn, Akr1b1, Akr1d1, Aldh4a1, Alg6, Angpt1, Ankfn1, Ankrd6, Arhgap17, Arhgap20, Arhgap33, Arhgef15, Asphd2, Atp2b4, Atp6v0a4, Atp8a1, B3gnt2, Barx2, Bean1, Boc,
Btk, C1galt1, C1ORF115, C1ORF68, C20ORF173, C4ORF33, C8ORF34, C8ORF37, Cacna1e, Cacng8, Cacybp, Cadps2, Ccdc106, Ccdc15, Ccdc83, Cdc7, Cfap68, Chst15, Chtf18, Cnr1, Cntf, Cntn5, Cntnap4, Col5a2, Col6a1,
Col9a2, Coq4, Cpne6, Crbn, Crh, Cripto, Crocc, CSHL1, Ctbp2, Ctdspl, Ctss, Ctsz, Cul4b, CXORF66, Cyp26a1, Dab1, Dennd3, Dip2c, Dkk3, Dpm2, Dtna, Eddm3b, Ehd2, Eid2b, Eif3k,
Emg1, Eml5, Ephb3, Ephx1, Erap1, Ercc6l, Etfb, Fads1, Fbn1, Fbxl19, Fbxo10, Fcho2, Fdft1, Fhad1, Flrt3, Fosl2, Fundc1, Fut4, Fxyd1, Fxyd6, Galnt2, Garin5a, Gcnt2, Gfus, Gipc2,
Gmip, Gnai2, Gpr26, Gpr85, Gprin1, Greb1l, Grem2, Grk4, Gtf2a2, Gtf2h2, H13, Hcn1, Hdac7, Hmgcs2, Hormad1, Hsf2, Hunk, Hyls1, Igf1, Il16, Il1rapl2, Insl5, Ints8, Iqsec3, Jpt1,
Jund, Khdrbs2, Klhdc8b, Klhl34, Klk7, Lair1, Layn, LGALS9B, Lhx4, Lman2l, Lrrc4b, Lrrc58, Lrrc8d, Lztfl1, Map2k3, Marchf4, Mboat7, Mgat4c, Mid1, Mlc1, Mmd2, Mpp4, Mrap2, Mrgprx3-ps, Nagk,
Ndst4, Ndufaf2, Nek7, Neu2, Neurl1a, Nfya, Nrp2, Nsmce1, Ntrk3, Nubp2, Nup210, Nynrin, Olfm2, P3h1, Pak6, Panx1, Parm1, Parn, Pde4b, Peli3, Penk, Per3, Pgc, Pigf, Pgrmc2,
Phf6, Phf7, Phlpp2, Pigp, Pjvk, Pkd1l2, Pla1a, Plcb3, Pld3, Plekhf2, Plk5, Plod2, Pmepa1, Pole4, Ppil1, Ppm1d, Prlhr, Psapl1, Psd, Psmf1, Ptch1, Ptgr1, Ptpru, Rab3b, Rabgap1,
Rabl3, Radil, Rag2, Ramp2, Rasgrf2, Rcor2, Reln, Rev3l, Rfx3, Rgs10, Rhbdf1, Rhpn1, Rimklb, Rnf139, Rnf40, Rnps1, Rps10, Rps12, Rrm2b, Rsu1, Rwdd2a, S100a10, Scgb3a1, Sfrp1, Sgsm2,
Sh2d1a, Sh2d7, Sh3pxd2a, Slc1a4, Slc22a5, Slc24a4, Slc25a24, Slc30a10, Slc39a6, Slc67a2, Slc7a5, Slc9a5, Slc9a9, Slit2, Smg5, Smurf2, Snca, Acat2, Socs3, Sorcs1, Sox5, Spata7, Specc1l, Sprr1a, Srd5a1,
Ssbp2, Ssbp3, Ssh2, Stard3nl, Stx19, Stxbp5l, Suox, Svop, Syce3, Syn3, Synpr, Syt10, Syt17, Syt4, Tgfb1i1, Thsd7b, Tle1, Tlr1, Tmed3, Tmem131l, Tmem176b, Tmem217, Tmem37, Tmem74, Tmem91,
Tor1a, Tpbg, Trerf1, Trhde, Trmt112, Trpc5, Tspyl5, Tst, Ubl4a, Ubqln2, Ubr1, Uck1, Vamp4, Vangl2, Vit, Wscd2, Wwp2, Xbp1, Xtbd1, Ythdf2, Zdbf2, Zfp518a, Zfp57, Zfp711, Zfp82

Set: Ventral posterior complex of the thalamus
